Organism: Homo sapiens
Source: Harmonizome dataset GO Biological Process Annotations 2023
Set type: biological process
Association: gene-biological process associations from curated gene annotations
Measurement: association by literature curation

Genes (16):
MYBBP1A, ELL, ICE2, RPTOR, ERCC6, DEK, ZNF143, SF3B1, CHD8, ZC3H8, MTOR, DDX21, BAZ1B, SMARCA5, AKR1B1, ICE1

Gene list: positive regulation of transcription by RNA polymerase III
Any process that activates or increases the frequency, rate or extent of transcription from an RNA polymerase III promoter. (Gene Ontology, GO_0045945)
Link: http://amigo.geneontology.org/amigo/term/GO_0045945
